# secondary alcohol metabolic process

Organism: Saccharomyces cerevisiae S288C
Source: Gene Ontology annotations
Aspect: biological process
Evidence codes: RCA reviewed computational analysis

The chemical reactions and pathways involving secondary alcohol.

Genes annotated directly: involved in, RCA (4):
- PDC5 (indolepyruvate decarboxylase 5)
- PDC6 (indolepyruvate decarboxylase 6)
- PDC1 (indolepyruvate decarboxylase 1)
- BDH1 ((R,R)-butanediol dehydrogenase)

Complexes and other annotated entities (1):
- Acetolactate synthase complex: involved in, RCA

Further genes annotated to more specific terms (41):
ERG3, ERG9, ORA1, IDP1, MVD1, IDH1, ERG1, GRE2, ERG20, YPR1, ERG7, NCP1, AIM33, ERG11, MCR1, ERG25, ERG29, ERG8, ARE1, ERG27, ERG5, HMG1, ERG13, ERG10, ERG2,
ARE2, ERG12, ERG26, IDH2, ERG6, HMG2, BDH2, ARA1, ERG24, IDP2, ERG28, ERG4, IDP3, IDI1, CAB1, PGA3

Identifier: GO:1902652
Synonyms: secondary alcohol metabolism
Parent terms: is a alcohol metabolic process
Child terms with annotated genes: isocitrate metabolic process (5); ergosterol metabolic process (32); butanediol metabolic process (2); zymosterol metabolic process (5); acetoin metabolic process (7); secondary alcohol biosynthetic process (33)
